# Increased Compact Bone Thickness MP:0004148

Organism: Mus musculus
Source: Enrichr library MGI Mammalian Phenotype Level 4 2024
Set type: genes associated with a phenotype
Resource: http://www.informatics.jax.org/

Genes (34):
- Adipoq (adiponectin, C1Q and collagen domain containing)
- Ano5 (anoctamin 5)
- Apoe (apolipoprotein E)
- Bglap (bone gamma carboxyglutamate protein)
- Ccn3 (cellular communication network factor 3)
- Clec2d (C-type lectin domain family 2, member d)
- Col2a1 (collagen, type II, alpha 1)
- Fgfr3 (fibroblast growth factor receptor 3)
- Frzb (frizzled-related protein)
- Gsk3b (glycogen synthase kinase 3 beta)
- Gsn (gelsolin)
- Hivep3 (human immunodeficiency virus type I enhancer binding protein 3)
- Hspg2 (perlecan (heparan sulfate proteoglycan 2))
- Igf2 (insulin-like growth factor 2)
- Itgb3 (integrin beta 3)
- Lrrk1 (leucine-rich repeat kinase 1)
- Mstn (myostatin)
- Nos3 (nitric oxide synthase 3, endothelial cell)
- Notum (notum palmitoleoyl-protein carboxylesterase)
- Npffr2 (neuropeptide FF receptor 2)
- Pcolce (procollagen C-endopeptidase enhancer protein)
- Pgr (progesterone receptor)
- Pthlh (parathyroid hormone-like peptide)
- Pth (parathyroid hormone)
- Sh3bp2 (SH3-domain binding protein 2)
- Smurf1 (SMAD specific E3 ubiquitin protein ligase 1)
- Sost (sclerostin)
- Stat1 (signal transducer and activator of transcription 1)
- Thbs2 (thrombospondin 2)
- Thra (thyroid hormone receptor alpha)
- Thrb (thyroid hormone receptor beta)
- THUMPD3-AS1
- Vcp (valosin containing protein)
- Zfp467 (zinc finger protein 467)
